Organism: Homo sapiens
Source: Harmonizome dataset Roadmap Epigenomics Histone Modification Site Profiles
Set type: histone modification site profile
Association: gene-histone modification site profile associations by modification of histone near gene in cell or tissue
Measurement: histone DNA-binding by ChIP-seq

Genes (1005):
AAMDC, ABCC4, ABHD18, ACAA2, ACAN, ACOXL, ACP5, ACSL6, ACSS3, ACTA2, ACTC1, ACTR3, ACVR1C, ADAMTS1, ADAMTS14, ADAMTS17, ADAMTS19, ADAMTS3, ADAMTS5, ADAP1, ADCY2, ADGRG6, ADGRV1, AFDN, AFDN-DT,
AFG2B, AIFM2, ALDH1L1, ALPK3, AMER2, ANKHD1, ANKHD1-EIF4EBP3, ANKLE1, ANKMY2, ANKRD18A, ANO5, ANP32B, ANXA2, ANXA3, ANXA7, AP1M2, AP3S1, AP4M1, AP5M1, APOE, AQP11, ARAP2, ARHGAP12, ARHGAP20, ARHGAP21,
ARHGAP42, ARHGAP5, ARHGAP5-AS1, ARHGAP9, ARHGEF16, ARID4B, ARL3, ARL5B, ARL6IP6, ARPC1B, ARPC5, ARSI, ARVCF, ASAH1, ASB16-AS1, ASB7, ASCC3, ASXL3, ATAD2, ATAD3C, ATE1, ATF7IP2, ATG12, ATG2B, ATP12A,
ATP2A2, ATP2C2, ATP5F1C, ATP9A, ATXN1L, AUTS2, AVPR1B, B3GNT2, B3GNT5, BAALC-AS2, BABAM2, BACH2, BAIAP3, BARX2, BASP1, BASP1-AS1, BBS2, BCAS4, BCAT1, BCL2L13, BHLHA9, BMAL2, BMP3, BMPR1B, BMPR2,
BRK1, BRS3, BSPRY, BTBD8, BTC, BZW2, C11orf52, C12orf56, C1orf52, C1orf94, C2CD2, C3, C3orf52, C5orf52, C6orf120, C6orf141, CA10, CA12, CA2, CACHD1, CACNB4, CALCR, CALHM6, CALM1, CAMP,
CAMSAP2, CARD10, CARHSP1, CASC15, CASP2, CAV2, CBLB, CBX3, CBX5, CBX8, CCDC166, CCDC170, CCDC186, CCDC77, CCDC82, CCDC90B, CCNG2, CCNJ, CCT6A2P, CD164L2, CD302, CD8B, CDC40, CDC42EP2, CDC42EP3,
CDH1, CDH18, CDH2, CDHR1, CEACAM4, CELSR1, CEMIP2, CEP44, CEP83, CERS6, CFAP276, CFAP61, CHCHD5, CHDH, CHMP2B, CHRNA5, CHST1, CHST13, CHST6, CILP2, CKB, CLCF1, CLDN1, CLDN11, CLEC14A,
CLINT1, CLIP3, CLMP, CLSTN1, CLSTN3, CLVS2, CMTM4, CMYA5, CNGA3, CNOT4, CNST, COA5, COL14A1, COL16A1, COL19A1, COL24A1, COL5A1, COL6A5, COL8A1, COLCA1, COX10, CPEB3, CPNE7, CRACDL, CREG2,
CRHBP, CRIM1, CRIP3, CRYGN, CT62, CTNNA1, CTSH, CYB5A, CYP2F1, CYP2J2, CYP2S1, CYP39A1, DAAM2, DACH1, DAW1, DBF4, DCAF5, DCAF6, DCAF7, DCBLD1, DCHS2, DDX5, DEPDC4, DHX29, DHX38,
DIO3, DIPK1A, DIS3, DKK1, DKKL1, DLL3, DMBT1, DNAAF3, DNAH2, DNAH3, DNAJC8, DNASE1L2, DNER, DOK2, DOK5, DPP4, DPY19L2, DPY19L2P4, DRAM2, DSCAML1, DTNB, DUSP16, DUSP6, EBI3, EDARADD,
EEF1A2, EFCAB13, EFHC1, EFNA3, EGFEM1P, EGFL6, EGLN3, EIF5B, ELAPOR1, ELAVL2, ELAVL3, ELF4, ELMOD1, ELP2, ELSPBP1, EMB, EML5, ENOSF1, ENOX1, EOMES, EPB41, EPCIP-AS1, EPHA6, EPN2, EPS8,
EPSTI1, ERBB2, ERG, EXOC5, F2R, F2RL1, F3, FAAH, FABP5P3, FADS2, FADS3, FAM135A, FAM149A, FAM162B, FAM184B, FAM43A, FAM81A, FBN1, FBXL20, FBXO11, FBXO32, FBXO36, FBXO39, FBXO8, FFAR4,
FGD6, FGF10, FGF2, FGF20, FGFR4, FLJ36000, FLNC, FMO5, FNIP1, FOSL1, FOXO3, FREM2, FREM3, FRG1BP, FRMD5, FST, FTL, FUBP1, FUT1, FZD8, FZD9, GABRA2, GABRB2, GALNT16, GALNT17,
GAPDH, GARS1, GART, GBA2, GCHFR, GCOM1, GDE1, GDF10, GEN1, GFOD1, GGPS1, GIMAP1, GIMAP1-GIMAP5, GIPC2, GJB2, GJD3, GJD4, GLI3, GLIPR2, GLOD4, GLT8D2, GLUD1, GMNC, GNG7, GNMT,
GNPNAT1, GOLM2, GP1BB, GPM6A, GPR137C, GPR161, GPR25, GPRC5C, GREB1L, GREM2, GRIA4, GRM1, GSAP, GTF3C2, H19, H2AC15, H2AC8, H2BC10, H2BC15, H2BC5, H2BC8, HAAO, HABP4, HAPLN4, HAS2,
HBP1, HCG26, HDAC2, HDLBP, HEBP2, HERC1, HES1, HEYL, HIC1, HIF1A, HJV, HK2, HMBOX1, HNRNPA1, HNRNPA1P10, HNRNPA2B1, HNRNPD, HNRNPK, HS2ST1, HS3ST3A1, HS6ST3, HSP90AA1, HSP90AB1, HSP90B1, HSPA12A,
HSPA7, HSPD1, HSPE1, HSPE1-MOB4, HTR1B, HTR5A, HTRA3, HYCC2, ICAM3, ICE1, ID1, IER5, IGDCC3, IGFBP2, IGHMBP2, IGSF9B, IKZF1, IL12RB1, IL12RB2, IL15, IL17RB, IL36B, INHBB, IRF2, IST1,
ISYNA1, ITGA1, ITGA2, ITGB1, ITM2B, ITPR2, IVL, JAZF1, JAZF1-AS1, JHY, JMY, JRKL, KCNA3, KCNB2, KCNC4, KCND2, KCNF1, KCNG1, KCNH1, KCNJ3, KCNV1, KCTD10, KCTD11, KDM5A, KHDRBS1,
KHDRBS2, KIAA1191, KIAA1217, KIF21A, KIF26B, KIN, KIRREL3-AS3, KISS1, KLC3, KLF6, KLHL34, KLK14, KMT2E, KNTC1, KPNA6, KRT37, KRTAP1-5, KRTAP5-5, L3MBTL4, LALBA, LAMA4, LAPTM4B, LARGE1, LARGE2, LENG8,
LEPROTL1, LHCGR, LHFPL6, LHX9, LIMA1, LINC00028, LINC00485, LINS1, LIPG, LMO3, LOC100128398, LOC100128593, LOC100129620, LOC100130950, LOC100134368, LOC100288748, LOC100289230, LOC149950, LOC286189, LOC339874, LOC401463, LOC643923, LOC646626, LOC728730, LONRF3,
LORICRIN, LPAR3, LPP, LRBA, LRCH3, LRFN5, LRIG3, LRP8, LRRC3B, LRRC8C, LRRC8C-DT, LRRC8D, LRRN1, LSM7, LTAP1, LTBP1, LUC7L3, LUZP2, LYPD5, MACROD2, MAGI2, MAK, MAMDC2, MANBA, MAP4K3,
MAP7D2, MAPK1IP1L, MARCHF3, MARCHF5, MARCHF7, MARCKS, MATR3, MBD5, MBLAC2, MBNL1, MCF2L, MED13, MED17, MEGF11, MEST, MGC45800, MIR1179, MIR1915HG, MIR3150A, MIR3150B, MIR323B, MIR3652, MIR378F, MIR4530, MIR4683,
MIR4694, MIR4736, MMD2, MOCOS, MPC2, MPZ, MRM3, MRNIP, MRPL19, MRPL21, MRPL32, MSL1, MSRB3, MTREX, MTSS1, MTUS1, MUC4, MXRA8, MYCNOS, MYF6, MYH9, MYL6, MYLK4, MYO6, MYO9A,
MYOD1, MYZAP, NAA15, NAA50, NAV1, NBEA, NBL1, NCAM2, NCR3LG1, NDUFB3, NECTIN3, NEDD1, NEFL, NEIL2, NEO1, NEURL1, NFIX, NIBAN1, NKAPL, NLGN1, NMUR1, NODAL, NOG, NOL4, NOP58,
NOTCH1, NPFFR1, NPL, NPM2, NPNT, NPY1R, NPY2R, NRCAM, NRG3, NRK, NSD3, NSMCE2, NSUN7, NTN4, NTSR1, NUDT16, NUP210P1, OAF, ODC1, OLIG1, OR13C2, OR1A2, ORC6, OSBPL8, OSER1,
P2RX5, P2RX5-TAX1BP3, P2RY1, P4HA3, PALD1, PALM2AKAP2, PARD6B, PAX4, PAX6-AS1, PAXBP1, PAXBP1-AS1, PBLD, PCA3, PCBP1, PCDH10, PCDH19, PCDH8, PCDHAC1, PCDHGC5, PCSK1, PCSK5, PCYT1A, PDE3A, PDE4B, PDE8B,
PDGFRA, PDK1, PDZRN4, PELI1, PELO, PERP, PEX13, PFKFB2, PGAP3, PGM3, PGM5, PGM5P2, PHLDA2, PHYHIPL, PIBF1, PIGP, PITPNC1, PITPNM3, PIWIL2, PKP1, PLAU, PLCG2, PLCXD2, PLEKHA7, PLEKHG1,
PLEKHG3, PLEKHO1, PLK3, PLK4, PLPP1, PLPPR2, PLPPR5, PLXND1, PM20D2, PNCK, PNPLA8, POC1B, POC1B-GALNT4, PODN, POLK, POLR3G, POMP, POP1, POPDC1, PP12613, PPARG, PPFIA2, PPHLN1, PPIC, PPM1D,
PPM1L, PPP1R13B, PPP1R14B, PPP2R5E, PPP4R3B, PRECSIT, PRODH, PRR7, PRSS12, PRSS8, PRTG, PSAT1, PSEN1, PSKH2, PSMA2, PSMB1, PSMG1, PSTPIP2, PTCHD1, PTGS2, PTMA, PTN, PTP4A1, PTPRM, PTPRZ1,
PXDC1, QPCT, QRFPR, RAB33B, RAB8B, RAI14, RAMP3, RAPGEF4, RASA4CP, RASD1, RASGEF1B, RASGRP4, RASSF5, RBM20, RBM24, RBPMS, RBPMS2, RCHY1, RCSD1, RDH16, RELCH, RFX3, RFX6, RGL1, RGMA,
RGP1, RGS17, RHBDL1, RIDA, RIMS1, RIPK3, RIPPLY2, RMI1, RNF138P1, RNF152, RNF175, RNF8, ROBO2, ROR2, RPP25, RPRD2, RPS6KB1, RPSAP52, RSBN1, RSF1, RTL4, RTN3, RWDD2A, RYR2, SAA3P,
SAFB, SAFB2, SAMD12-AS1, SARAF, SCARNA17, SCFD1, SCIN, SCNN1G, SDR42E1, SEC31B, SELENOF, SEMA3C, SEMA3G, SEMA4A, SEPTIN11, SEPTIN2, SERBP1, SERINC1, SERP2, SERPINB9, SETD5, SEZ6L2, SF3B6, SFPQ, SFXN2,
SGPP2, SH2D4A, SH3GL3, SHB, SHLD2, SHROOM2, SIN3A, SIRPA, SLC11A2, SLC16A10, SLC16A12, SLC22A31, SLC22A7, SLC25A27, SLC25A40, SLC25A48, SLC26A10P, SLC26A8, SLC2A14, SLC2A2, SLC34A2, SLC35F2, SLC35F3, SLC37A2, SLC39A6,
SLC39A8, SLC44A3, SLC45A3, SLC47A1, SLC67A2, SLC68A1, SLC6A15, SLC7A2, SLC9A2, SLCO2A1, SLITRK3, SMC6, SMIM8, SMOX, SNCA, SNHG12, SNHG4, SNRNP40, SNTG1, SNX31, SNX6, SON, SOWAHB, SPAG1, SPHK1,
SPMIP5, SPPL2B, SPRY2, SPX, SQLE, SRP72, SRSF2, SSH3, SSTR2, ST6GAL1, STEAP4, STPG1, STPG2, STRIP2, STRN3, STUM, STX11, SUCLG1, SUN3, SUSD1, SWT1, SYNCRIP, SYNJ1, SYNJ2, SYT1,
SYT17, TACC1, TAMALIN, TBC1D1, TBC1D14, TBC1D8B, TBXA2R, TCHHL1, TENT4B, TENT5A, TET2, TFB2M, THAP2, THAP6, THEM5, THSD1, TLL1, TMEFF2, TMEM117, TMEM150A, TMEM163, TMEM176A, TMEM178A, TMEM25, TMEM266,
TMEM38A, TMEM50A, TMEM74, TMSB10, TMTC2, TMUB2, TNFAIP8, TNFRSF21, TNIK, TNRC18, TOX2, TP53, TP53INP2, TPD52, TPH2, TREM2, TRIB1, TRIM17, TRIM25, TRIM52, TRIM8, TRIP12, TRMT1L, TRPA1, TRPC3,
TRPC4, TRPC5, TRPM2, TSC22D3, TTC22, TTC28, TTC3, TTC39A, TTC39B, TTC41P, TUBA1C, TUBA8, TUBB2A, TUBD1, TUBGCP4, TUT4, TXNDC12, TXNDC16, TXNRD1, TYROBP, UAP1L1, UBAP2L, UBASH3B, UBB, UBE3B,
UCP1, UGDH, UGGT2, UGT1A5, UGT3A2, UNC50, UQCR10, USP10, USP32, USP43, UVRAG, VAMP4, VASN, VAT1L, VEZT, VPS35, VTI1A, VWC2, WASF1, WASH2P, WASHC5, WDR20, WDR27, WDR47, WDR72,
WIPF3, WT1, WT1-AS, WTIP, WWC2-AS2, YAP1, YWHAQ, ZBED5, ZBTB5, ZCCHC17, ZCRB1, ZDHHC23, ZDHHC6, ZFC3H1, ZFPM2, ZHX1-C8orf76, ZNF132, ZNF215, ZNF398, ZNF425, ZNF462, ZNF565, ZNF569, ZNF571, ZNF581,
ZNF594, ZNF655, ZNF702P, ZNF836, ZSWIM6

Gene list: H3K27me3_Brain Germinal Matrix
